Artibeus glaucus: curated Gene Ontology annotations
Source: UniProt-GOA
Evidence codes: ISS sequence or structural similarity

mitochondrial inner membrane (cellular component, GO:0005743)
- MT-CYB (Cytochrome b): located in, ISS
